Organism: Homo sapiens
Source: GenCC gene-disease validity submissions

Genes (1):
- DNAAF3 (dynein axonemal assembly factor 3): moderate (autosomal recessive, Ambry Genetics); definitive (autosomal recessive, ClinGen) PMID:17074343 PMID:22387996; strong (autosomal recessive, Labcorp Genetics (formerly Invitae)) PMID:22387996 PMID:31186518; definitive (autosomal recessive, G2P) PMID:10745040 PMID:22387996; 1 more

Disease: primary ciliary dyskinesia 2
Identifier: MONDO:0011718
